Organism: Homo sapiens
Source: Enrichr library Pfam Domains 2019
Set type: genes whose proteins contain a domain or belong to a family
Resource: https://pfam.xfam.org/

Genes (31):
ANK1, ANK2, ANK3, CRADD, DAPK1, DTHD1, EDARADD, FADD, FAS, IRAK1, IRAK2, IRAK3, MYD88, NFKB1, NFKB2, NGFR, PIDD1, RIPK1, THOC1, TNFRSF10A, TNFRSF10B, TNFRSF11B, TNFRSF1A, TNFRSF21, TNFRSF25,
TRADD, UNC5A, UNC5B, UNC5C, UNC5CL, UNC5D

Set: Death
